Organism: Homo sapiens
Source: Human Phenotype Ontology gene annotations

Genes with this phenotype in their diseases (1):
- RPL13 (ribosomal protein L13): spondyloepimetaphyseal dysplasia, Isidor-Toutain type (OMIM:618728)

Further genes annotated to more specific terms (3):
GNPNAT1, COMP, COL10A1

Phenotype: Upper-limb metaphyseal irregularity
Identifier: HP:0003850
Synonyms: Irregular metaphyses of the upper limbs; Irregular wide portion of upper limb bones
Parent terms: is a Metaphyseal irregularity; is a Abnormal upper limb metaphysis morphology
Child terms with annotated genes: Humeral metaphyseal irregularity (1); Radial metaphyseal irregularity (2); Ulnar metaphyseal irregularity (2)
